Organism: Bos taurus
Source: Gene Ontology annotations
Aspect: biological process
Evidence codes: IEA electronic annotation

Genes annotated directly (1):
- ACTN3 (actinin alpha 3): involved in, IEA

GO term: positive regulation of glucose catabolic process to lactate via pyruvate
Any process that activates or increases the frequency, rate or extent of glucose catabolic process to lactate via pyruvate.
Identifier: GO:1904025
Synonyms: positive regulation of glucose fermentation to lactate via pyruvate; positive regulation of homofermentation; positive regulation of homofermentative lactate fermentation; positive regulation of homofermentative pathway; positive regulation of homolactate fermentation; positive regulation of homolactic fermentation
Parent terms: is a positive regulation of catabolic process; is a positive regulation of small molecule metabolic process; is a regulation of glucose catabolic process to lactate via pyruvate
Regulates: positively regulates pyruvate fermentation to lactate
